Gene set: dgcr2
Species: Homo sapiens
Database: Harmonizome dataset GeneRIF Biological Term Annotations
Description: DiGeorge syndrome critical region gene 2. Deletions of the 22q11.2 have been associated with a wide range of developmental defects (notably DiGeorge syndrome, velocardiofacial syndrome, conotruncal anomaly face syndrome and isolated conotruncal cardiac defects) classified under the acronym CATCH 22. The DGCR2 gene encodes a novel putative adhesion receptor protein, which could play a role in neural crest cells migration, a process which has been proposed to be altered in DiGeorge syndrome. Alternative splicing results in multiple transcript variants.[provided by RefSeq, May 2010] (NCBI Entrez Gene Database, 9993)
Set type: biological term
Association: gene-biological term associations from literature-supported statements describing functions of genes
Measurement: association by literature curation

Genes (3):
- DGCR2 (DiGeorge syndrome critical region gene 2)
- PTGDR2 (prostaglandin D2 receptor 2)
- SERPINB10 (serpin family B member 10)
